T-Lymphocytopenia
Homo sapiens, Rat Genome Database disease ontology annotations

Identifier: DOID:9008671
Parent terms: is a lymphopenia
Child terms with annotated genes: idiopathic CD4-positive T-lymphocytopenia (1); T-CELL LYMPHOPENIA, INFANTILE, WITH OR WITHOUT NAIL DYSTROPHY, AUTOSOMAL DOMINANT (1); Alpha/Beta T-Cell Lymphopenia with Gamma/Delta T-Cell Expansion, Severe Cytomegalovirus Infection, and Autoimmunity (1)
Evidence codes: EXP inferred from experiment; ISO sequence orthology

Genes annotated directly (2):
- STAT5B (signal transducer and activator of transcription 5B): EXP from CTD PMID:17030597
- THEMIS (thymocyte selection associated): ISO PMID:22275874

Further genes annotated to more specific terms (3):
RAG1 UNC119 FOXN1
